# ZNF3 (zinc finger protein 3)

Organism: Homo sapiens
Source: ChEA3 tissue library, ovary
Content: genes co-expressed with the factor in samples of this tissue

Co-expressed genes (300):
IFT22, ZNF333, SMIM7, RP11-506B6.7, DENND2D, TRIM13, GLRA3, MTND2P12, ZNF326, LRIG2, GAB3, NPIPA8, ZNHIT1P1, KAT8, KCNQ5, CRYGN, RPS8P3, OR4A17P, CTD-3035D6.1, ATXN1, FOXI3, MAST1, RP11-390M11.1, RP4-575N6.2, SLC35G4,
STEEP1, TRMT112P4, RABL2A, DPH3P2, RPS27AP2, NANOGNBP3, FBXO15, NOL12, TRNT1, TUBGCP5, OR52X1P, EEF1A1P22, RPS20P24, AC004893.10, TMEM256-PLSCR3, SH2D1B, SNX18P3, MYCT1, KAT2A, RP5-827C21.1, CHEK1, PECR, THAP5, FKBP14, DOCK11P1,
RPL13P4, ZNF807P, RPL23AP36, EEF1A1P15, GAPDHP46, RP11-413E6.2, SPECC1, TBC1D32, RP11-416N13.1, FEM1AP4, GS1-44D20.1, CTD-2014B16.2, TM4SF20, RP11-293A21.2, DHX9P1, LL22NC03-30E12.11, SETP4, PDE4DIPP4, MTCO3P22, METTL5, RP11-578F21.3, RARRES2P7, CTD-2540L5.9, ADAM21P1, RP11-211N8.3,
CHST5, DDX31, FTH1P23, RP11-388M20.7, CFAP46, AC008746.5, NBPF3, PAIP1P1, TEKTL1, PABPC1L2B, SEC14L5, SDF2, RP11-274J7.3, PODNL1, ANKRD13C, AL023806.1, KRTAP13-1, C5orf63, UBE2V1P5, ACBD4, TTC29, AF228730.13, FAM170B, KRT18P31, MTO1,
ZBTB35, GTF3C2, CYP7B1, HOPX, RP1-164L12.1, GAPDHP40, AMN1, CTD-2521M24.4, PPP5D1P, DOK2, RP5-1120P11.4, FANCE, E2F3P2, UBL5, RPL5P4, C6orf118, CALML4, NPIPA5, CMSS1, ZNF286A, RP11-293D9.2, KLF17P1, DRAXIN, SPDYE9, RP11-176H8.1,
NAB1, RPS6P25, MED18, PGAM4, SPATA12, NPM1P26, PAEP, TRPV3, P2RX3, TPST1, HNRNPA1P14, SFXN4, GFRA2, CNN2P10, RALGAPA2, LAGE3P1, GDF10, EMG1, DSG1, PIK3C2B, EMX1, RPL12P42, DUOX1, DBR1, SETD4,
RP11-629O4.1, HSP90AB3P, AC110926.4, TM2D1, EEF2KMT, ICA1L, ST6GALNAC5, BTBD9, RP11-373A6.1, KNOP1, ZNF415P1, EEF1A1P27, POU6F1, MTMR14, CLDN20, FAM47A, RBMXL1, RP11-382N13.6, SMG9, NDUFB4P11, TCF7, SELENOH, PTDSS1, CRLF2, RP4-785G19.2,
ZNF555, FAM32A, FAM86MP, AC007040.11, KLHDC10, BCLAF3, SLC25A16, CLPX, FDPSP7, RPL3P7, RP3-378P9.2, MUC6, ARID4B, AC003002.6, ZBTB3, GIN1, SERINC4, CH17-140K24.8, NANOGP9, ZNF665, RNASE12, RP3-428A13.1, HAVCR2, JPH2, SUCLG2P2,
LCE3D, ZNF558, LRRC2, GDF9, RPL7P41, DNAJC12, MIOX, RPAIN, DNAJC22, ATP6V1G2, LA16C-60G3.7, DEAF1, PLA2G2F, GOLGA2P10, PTCD1, C14orf132, DUS4L, ATG3P1, TMEM213, PRXL2C, ZNF347, KCNIP3, RALGAPA1P1, RIN2, MTCO1P1,
EEF1A1P29, SLC52A3, RNF8, ASTL, THAP12P6, CCDC40, KHDRBS3, NUCLEOLINP1, DOC2A, RP11-715G15.2, SUZ12P1, MKRN5P, HMGB1P22, CLCC1, CIRBP, RP11-390P2.2, GAS2L1P2, SLC6A2, XRRA1, SART3, Z97634.3, RABGAP1L, PCMTD1P7, WDR20, RP11-474N8.9,
LRTOMT, CNOT2, UFD1, LRRC3B, COL8A1, RP1-69B13.2, PEX1, OR6K5P, UBE2Q2P9, NKX6-2, SHC3, ZNF667, RP11-713P14.1, CTD-2538G9.3, KYNU, ERFE, ZNF554, FTH1P20, ZNF561, CST6, PTK6, ZSCAN5A, CFAP74, ARPC5L, CORO2A,
KIF19, GAGE12B, FKBP4P8, SPDYE11, OR5BR1P, MTND6P12, APH1A, LGMN, RP11-536C10.11, GTF2H5, GLRA4, RP11-118N24.2, ACBD3, RP11-10F11.4, IFNGR2, RBBP5, ZNF506, RP1-107N3.1, RP11-689E3.2, MAP3K6, TSTD1, FAM161A, IL2RA, RP11-212F11.1, IQANK1
